# decreased speed of aging

Organism: Drosophila melanogaster
Source: FlyBase phenotype annotations (phenotypic class, or the anatomical structure affected)
Aspect: phenotypic class

A phenotype in which the aging process is slower than in wild-type.

Genes whose perturbation gives this phenotype (2):
- eEF1alpha1 (eukaryotic translation elongation factor 1 alpha 1): eEF1α1<hs.PS> PMID:2508089
- Indy (I'm not dead yet): Indy<302> (dominant) PMID:11118146; Indy<206> (dominant) PMID:11118146

Identifier: FBcv:0000791
Synonyms: reduced speed of aging
Parent terms: is a abnormal aging
